GPN-loop GTPases (GPN)
Homo sapiens, HGNC gene groups

Identifier: HGNC group 578
Parent terms: subgroup of GTPases

Members (3):
- GPN1 (GPN-loop GTPase 1)
- GPN2 (GPN-loop GTPase 2)
- GPN3 (GPN-loop GTPase 3)
